regulation of tissue remodeling
Homo sapiens, Harmonizome dataset GO Biological Process Annotations 2023

Any process that modulates the frequency, rate, or extent of tissue remodeling. (Gene Ontology, GO_0034103)

Link: http://amigo.geneontology.org/amigo/term/GO_0034103
Set type: biological process
Association: gene-biological process associations from curated gene annotations
Measurement: association by literature curation

Genes (20):
- CEACAM1 (CEA cell adhesion molecule 1)
- CST3 (cystatin C)
- DDR2 (discoidin domain receptor tyrosine kinase 2)
- FLT4 (fms related receptor tyrosine kinase 4)
- GPNMB (glycoprotein nmb)
- HAND2 (heart and neural crest derivatives expressed 2)
- IL12B (interleukin 12B)
- IL15 (interleukin 15)
- IL18 (interleukin 18)
- IL2 (interleukin 2)
- IL21 (interleukin 21)
- IL23A (interleukin 23 subunit alpha)
- LEP (leptin)
- LEPR (leptin receptor)
- MDK (midkine)
- RUNX1 (RUNX family transcription factor 1)
- SUCO (SUN domain containing ossification factor)
- SYT7 (synaptotagmin 7)
- TGFB1 (transforming growth factor beta 1)
- THBS4 (thrombospondin 4)
